# Liver Hyperplasia MP:0005141

Organism: Mus musculus
Source: Enrichr library MGI Mammalian Phenotype Level 4 2024
Set type: genes associated with a phenotype
Resource: http://www.informatics.jax.org/

Genes (9):
- Ahr (aryl-hydrocarbon receptor)
- Col1a1 (collagen, type I, alpha 1)
- Fas (Fas cell surface death receptor)
- Igf2r (insulin-like growth factor 2 receptor)
- Jak1 (Janus kinase 1)
- Spi1 (Spi-1 proto-oncogene)
- Trap1 (TNF receptor-associated protein 1)
- Trp53 (transformation related protein 53)
- Xylt2 (xylosyltransferase II)
